Organism: Homo sapiens
Source: Harmonizome dataset Pathway Commons Protein-Protein Interactions
Set type: interacting protein
Association: protein-protein associations from low-throughput or high-throughput protein-protein interaction data
Measurement: association by data aggregation

Genes (15):
TGFBR1 SMURF2 PIK3CA GNB2 GNB3 ACVR1 BMPR1B SMURF1 SMAD2 GNB1 RABAC1 SMAD3 SMAD1 SMAD4 RAF1

Gene list: RASD2
RASD family, member 2. This gene encodes a Ras-related protein that enriched in striatum. The product of this gene binds to GTP and possesses intrinsic GTPase activity. The gene belongs to the Ras superfamily of small GTPases. The exact function of this gene is unknown, but most striatum-specific mRNAs characterized to date encode components of signal transduction cascades. [provided by RefSeq, Jul 2008] (NCBI Entrez Gene Database, 23551)
Link: http://www.ncbi.nlm.nih.gov/gene/23551
